Organism: Arabidopsis thaliana
Source: Plant Cistrome DAP-seq (O'Malley et al. 2016)
Assay: DAP-seq on PCR-amplified, unmethylated leaf genomic DNA
Peaks: 9977
Target rule: peak summit from 1,000 bp upstream to 200 bp downstream of the gene start

Genes with a peak near their start (3134):
2A6, 5PTASE11, A/N-InvD, AAC1, AAK6, AAP7, ABCB25, ABCB28, ABCB29, ABCB9, ABCC1, ABCE3, ABCG1, ABCG14, ABCG18, ABCG21, ABCG23, ABCG29, ABCG30, ABCG32, ABCG6, ABCI13, ABH1, ABIL2, ABS2,
ACA10, ACA4, ACA6, ACD11, ACLA-1, ACP2, ACR3, ACR7, ACS7, ACT11, ADF10, ADG1, ADH1, ADS1, ADT6, AGAL1, AGD11, AGD7, AGD8, AGF1, AGL31, AGL41, AGL52, AGL65, AGL75,
AGL82, AGL94, AGO1, AGP23, AGP7, AHA10, AHG11, AHP1, AHP5, AIG2, AIP3, AKR2, AKR4C8, AL2, AL4, ALATS, ALB3, ALB4, ALN, AMS, AMSH3, ANNAT7, ANNAT8, AO4, AOS,
AOX1A, AOX1B, APC1, APC10, APD1, APD2, APG5, APG8H, APL, APR2, APRR4, APT1, APT4, APTX, APX1, APX5, APY1, AR192, ARA-2, ARA12, ARABIDILLO-2, ARF18, ARGAH2, ARI1, ARI16,
ARL1, ARP6, ARPC3, ASF1B, ASG8, AT-HSFA7B, AT1G01250, AT1G01270, AT1G01450, AT1G01453, AT1G01830, AT1G02110, AT1G02890, AT1G02990, AT1G03070, AT1G03240, AT1G03320, AT1G03670, AT1G03820, AT1G03935, AT1G04140, AT1G04171, AT1G04230, AT1G04330, AT1G04380,
AT1G04425, AT1G04430, AT1G04490, AT1G04500, AT1G04501, AT1G04560, AT1G04590, AT1G04680, AT1G04800, AT1G04810, AT1G04850, AT1G04880, AT1G05150, AT1G05205, AT1G05210, AT1G05220, AT1G05450, AT1G05660, AT1G05770, AT1G05780, AT1G05920, AT1G06240, AT1G06320, AT1G06550, AT1G06790,
AT1G06980, AT1G07190, AT1G07473, AT1G07476, AT1G07990, AT1G08165, AT1G08170, AT1G08180, AT1G08790, AT1G09160, AT1G09510, AT1G09794, AT1G09870, AT1G10100, AT1G10110, AT1G10320, AT1G10330, AT1G10490, AT1G10610, AT1G11010, AT1G11020, AT1G11030, AT1G11060, AT1G11160, AT1G11175,
AT1G11200, AT1G11340, AT1G11360, AT1G11390, AT1G11800, AT1G11820, AT1G11900, AT1G12244, AT1G12451, AT1G12460, AT1G12650, AT1G13350, AT1G13460, AT1G13530, AT1G13609, AT1G13630, AT1G13780, AT1G13910, AT1G14060, AT1G14070, AT1G14260, AT1G14270, AT1G14688, AT1G14820, AT1G15120,
AT1G15370, AT1G15730, AT1G15740, AT1G15757, AT1G15850, AT1G15860, AT1G15870, AT1G16000, AT1G16020, AT1G16040, AT1G16080, AT1G16100, AT1G16210, AT1G16220, AT1G16320, AT1G16480, AT1G16489, AT1G18170, AT1G18530, AT1G18680, AT1G18745, AT1G18760, AT1G18980, AT1G19190, AT1G19310,
AT1G19380, AT1G19490, AT1G19660, AT1G19690, AT1G19750, AT1G19880, AT1G20470, AT1G20540, AT1G20816, AT1G20823, AT1G21510, AT1G21530, AT1G21540, AT1G21670, AT1G21722, AT1G21770, AT1G21810, AT1G21925, AT1G21928, AT1G21930, AT1G21950, AT1G21990, AT1G22067, AT1G22470, AT1G22550,
AT1G22610, AT1G22651, AT1G22750, AT1G22800, AT1G22885, AT1G22960, AT1G23240, AT1G23350, AT1G23450, AT1G23670, AT1G23710, AT1G23780, AT1G23880, AT1G24330, AT1G24560, AT1G24575, AT1G25240, AT1G25370, AT1G25375, AT1G25400, AT1G25460, AT1G26090, AT1G26100, AT1G26218, AT1G26490,
AT1G26500, AT1G26515, AT1G26620, AT1G27120, AT1G27530, AT1G27550, AT1G28150, AT1G28160, AT1G28281, AT1G28500, AT1G28570, AT1G28760, AT1G28815, AT1G29060, AT1G29090, AT1G29240, AT1G29430, AT1G29785, AT1G29790, AT1G30440, AT1G30590, AT1G30600, AT1G30780, AT1G30800, AT1G30814,
AT1G30860, AT1G30890, AT1G31550, AT1G31730, AT1G31772, AT1G31875, AT1G31990, AT1G32020, AT1G32172, AT1G32530, AT1G32690, AT1G32730, AT1G32920, AT1G33480, AT1G33820, AT1G33850, AT1G33870, AT1G34220, AT1G34315, AT1G34360, AT1G34418, AT1G34500, AT1G34575, AT1G34750, AT1G35220,
AT1G35290, AT1G35510, AT1G35710, AT1G36280, AT1G36320, AT1G36942, AT1G36970, AT1G37000, AT1G42470, AT1G42480, AT1G42525, AT1G42680, AT1G43765, AT1G44020, AT1G44085, AT1G44125, AT1G44990, AT1G45110, AT1G45231, AT1G45248, AT1G46984, AT1G47497, AT1G47610, AT1G47830, AT1G48230,
AT1G48450, AT1G48460, AT1G48830, AT1G48840, AT1G49180, AT1G49280, AT1G49475, AT1G49490, AT1G49560, AT1G49590, AT1G50190, AT1G50750, AT1G51210, AT1G51310, AT1G51430, AT1G51550, AT1G52315, AT1G52450, AT1G52630, AT1G52820, AT1G52860, AT1G52870, AT1G53550, AT1G53633, AT1G53645,
AT1G53780, AT1G53935, AT1G53950, AT1G54020, AT1G54215, AT1G54410, AT1G54420, AT1G54530, AT1G54720, AT1G54790, AT1G55040, AT1G55090, AT1G55290, AT1G55750, AT1G55770, AT1G56460, AT1G56610, AT1G57580, AT1G57610, AT1G57613, AT1G57620, AT1G57650, AT1G57660, AT1G58007, AT1G58242,
AT1G58245, AT1G58248, AT1G58420, AT1G58590, AT1G59960, AT1G60010, AT1G60070, AT1G60320, AT1G60525, AT1G60545, AT1G61105, AT1G61180, AT1G61200, AT1G61255, AT1G61590, AT1G61600, AT1G61620, AT1G61780, AT1G61795, AT1G61900, AT1G61960, AT1G61970, AT1G61980, AT1G62050, AT1G62190,
AT1G62333, AT1G62780, AT1G62850, AT1G63070, AT1G63100, AT1G63770, AT1G63870, AT1G64610, AT1G64628, AT1G64680, AT1G65070, AT1G65080, AT1G65220, AT1G65830, AT1G66045, AT1G66080, AT1G66090, AT1G66100, AT1G66180, AT1G66220, AT1G66290, AT1G66480, AT1G66810, AT1G66820, AT1G66940,
AT1G67238, AT1G67530, AT1G67570, AT1G67590, AT1G67635, AT1G67700, AT1G67855, AT1G68070, AT1G68080, AT1G68110, AT1G68200, AT1G68490, AT1G68526, AT1G68580, AT1G68585, AT1G68660, AT1G68875, AT1G68960, AT1G69210, AT1G69350, AT1G69485, AT1G69526, AT1G69710, AT1G69760, AT1G70000,
AT1G70209, AT1G70220, AT1G70340, AT1G70640, AT1G70650, AT1G70810, AT1G70990, AT1G71000, AT1G71070, AT1G71420, AT1G71430, AT1G72110, AT1G72120, AT1G72160, AT1G72170, AT1G72420, AT1G72620, AT1G72660, AT1G72720, AT1G72820, AT1G73040, AT1G73050, AT1G73090, AT1G73470, AT1G73600,
AT1G73602, AT1G73655, AT1G73750, AT1G73760, AT1G73770, AT1G73920, AT1G74060, AT1G74240, AT1G74370, AT1G74460, AT1G74470, AT1G74530, AT1G74545, AT1G74630, AT1G74770, AT1G74780, AT1G74870, AT1G74929, AT1G75090, AT1G75360, AT1G75370, AT1G75388, AT1G75510, AT1G75550, AT1G75600,
AT1G75670, AT1G75880, AT1G76010, AT1G76065, AT1G76070, AT1G76210, AT1G76550, AT1G76600, AT1G76670, AT1G76770, AT1G76780, AT1G76910, AT1G76980, AT1G77060, AT1G77190, AT1G77250, AT1G77280, AT1G77405, AT1G77500, AT1G77600, AT1G77620, AT1G77655, AT1G77660, AT1G77770, AT1G77960,
AT1G78030, AT1G78110, AT1G78170, AT1G78310, AT1G78420, AT1G78450, AT1G78470, AT1G78520, At1g78690p, AT1G78930, AT1G79010, AT1G79160, AT1G80280, AT1G80440, AT1G80510, AT1G80530, AT1G80630, AT1G80640, AT1G80780, AT2G01023, AT2G01240, AT2G01250, AT2G01275, AT2G01300, AT2G01330,
AT2G01920, AT2G02026, AT2G02050, AT2G02061, AT2G02510, AT2G02515, AT2G02610, AT2G03000, AT2G03130, AT2G03200, AT2G03250, AT2G03430, AT2G03821, AT2G03850, AT2G04020, AT2G04080, AT2G04220, AT2G04570, AT2G04800, AT2G04810, AT2G04840, AT2G05160, AT2G05294, AT2G05360, AT2G05752,
AT2G05755, AT2G05765, AT2G05812, AT2G05910, AT2G05920, AT2G06090, AT2G07170, AT2G07362, AT2G08986, AT2G10550, AT2G10950, AT2G10970, AT2G10975, AT2G11522, AT2G11778, AT2G11852, AT2G12400, AT2G12461, AT2G12900, AT2G13422, AT2G13430, AT2G13960, AT2G14045, AT2G14255, AT2G14460,
AT2G14500, AT2G14520, AT2G14710, AT2G14760, AT2G14846, AT2G14860, AT2G14870, AT2G15010, AT2G15220, AT2G15260, AT2G15270, AT2G15560, AT2G15630, AT2G15695, AT2G15730, AT2G16270, AT2G16586, AT2G16870, AT2G16955, AT2G16960, AT2G17020, AT2G17030, AT2G17140, AT2G17210, AT2G17540,
AT2G17630, AT2G17695, AT2G17710, AT2G17723, AT2G17740, AT2G17845, AT2G17990, AT2G18200, AT2G18310, AT2G18320, AT2G18860, AT2G18876, AT2G18917, AT2G18940, AT2G19000, AT2G19220, AT2G19300, AT2G19680, AT2G19790, AT2G19890, AT2G20110, AT2G20250, AT2G20330, AT2G20470, AT2G20562,
AT2G20720, AT2G21430, AT2G21530, AT2G21990, AT2G22370, AT2G22600, AT2G22805, AT2G23160, AT2G23270, AT2G23450, AT2G23690, AT2G23830, AT2G23834, AT2G23945, AT2G23970, AT2G24170, AT2G24340, AT2G24460, AT2G24617, AT2G24696, AT2G24960, AT2G25185, AT2G25270, AT2G25280, AT2G25310,
AT2G25409, AT2G25420, AT2G25780, AT2G26050, AT2G26200, AT2G26380, AT2G26620, AT2G27180, AT2G27200, AT2G27229, AT2G27570, AT2G27660, AT2G27680, AT2G28130, AT2G28330, AT2G28410, AT2G28450, AT2G28460, AT2G28620, AT2G28625, AT2G28710, AT2G28755, AT2G28870, AT2G29030, AT2G29340,
AT2G29430, AT2G29452, AT2G29970, AT2G30000, AT2G30020, AT2G30150, AT2G30530, AT2G30630, AT2G31018, AT2G31110, AT2G31590, AT2G31730, AT2G31800, AT2G31810, AT2G31820, AT2G32170, AT2G32190, AT2G32350, AT2G32430, AT2G32645, AT2G32785, AT2G32788, AT2G32880, AT2G32885, AT2G33000,
AT2G33140, AT2G33190, AT2G33250, AT2G33255, AT2G33280, AT2G33300, AT2G33360, AT2G33520, AT2G33550, AT2G33705, AT2G33760, AT2G33815, AT2G34186, AT2G34190, AT2G34320, AT2G34350, AT2G34370, AT2G34590, AT2G34970, AT2G35130, AT2G35140, AT2G35208, AT2G35290, AT2G35345, AT2G35380,
AT2G35384, AT2G35387, AT2G35840, AT2G35900, AT2G35910, AT2G35920, AT2G36290, AT2G36295, AT2G36410, AT2G36430, AT2G36480, AT2G36500, AT2G36560, AT2G36724, AT2G36730, AT2G36780, AT2G36792, AT2G36885, AT2G36980, AT2G37030, AT2G37070, AT2G37130, AT2G37478, AT2G37480, AT2G37555,
AT2G37585, AT2G37600, AT2G37610, AT2G37750, AT2G37870, AT2G38030, AT2G38090, AT2G38100, AT2G38370, AT2G38480, AT2G38500, AT2G38695, AT2G38890, AT2G39430, AT2G39650, AT2G39670, AT2G39725, AT2G39865, AT2G39870, AT2G40110, AT2G40116, AT2G40230, AT2G40290, AT2G40435, AT2G40480,
AT2G40520, AT2G40620, AT2G40630, AT2G40650, AT2G40660, AT2G41360, AT2G41550, AT2G41600, AT2G41610, AT2G41670, AT2G41830, AT2G42030, AT2G42060, AT2G42150, AT2G42330, AT2G42390, AT2G42760, AT2G42900, AT2G42920, AT2G42990, AT2G43090, AT2G43110, AT2G43137, AT2G43138, AT2G43235,
AT2G43240, AT2G43250, AT2G43261, AT2G43440, AT2G43530, AT2G43720, AT2G43890, AT2G44198, AT2G44200, AT2G44230, AT2G44250, AT2G44530, AT2G44578, AT2G44700, AT2G44710, AT2G44735, AT2G45135, AT2G45412, AT2G45434, AT2G45600, AT2G45620, AT2G45685, AT2G45730, AT2G45780, AT2G45870,
AT2G46160, AT2G46220, AT2G46375, AT2G46600, AT2G46787, AT2G46915, AT2G47115, AT2G47320, AT2G47530, AT2G47630, AT2G47640, AT2G47780, AT2G47790, AT2G47970, AT2G48130, AT3G01230, AT3G01300, AT3G01311, AT3G01325, AT3G01410, AT3G01430, AT3G01435, AT3G01960, AT3G02125, AT3G02160,
AT3G02280, AT3G02555, AT3G02560, AT3G02640, AT3G02645, AT3G02860, AT3G02890, AT3G02930, AT3G03272, AT3G03430, AT3G03580, AT3G03930, AT3G04220, AT3G04300, AT3G04360, AT3G04960, AT3G04990, AT3G05110, AT3G05165, AT3G05193, AT3G05390, AT3G05400, AT3G05600, AT3G05602, AT3G05610,
AT3G05810, AT3G05936, AT3G06170, AT3G06335, AT3G06530, AT3G06545, AT3G06590, AT3G06665, AT3G06750, AT3G06870, AT3G07340, AT3G07440, AT3G07760, AT3G08490, AT3G08910, AT3G08930, AT3G09200, AT3G09405, AT3G09410, AT3G09430, AT3G09450, AT3G09580, AT3G09590, AT3G09680, AT3G09975,
AT3G09980, AT3G10015, AT3G10030, AT3G10040, AT3G10090, AT3G10116, AT3G10180, AT3G10190, AT3G10200, AT3G10250, AT3G10415, AT3G10790, AT3G10810, AT3G10880, AT3G11100, AT3G11160, AT3G11250, AT3G11320, AT3G11450, AT3G11720, AT3G11780, AT3G11800, AT3G11890, AT3G12100, AT3G12410,
AT3G12540, AT3G12650, AT3G12710, AT3G12775, AT3G12860, AT3G12910, AT3G13160, AT3G13190, AT3G13226, AT3G13228, AT3G13410, AT3G13420, AT3G13590, AT3G13600, AT3G13674, AT3G13677, AT3G13686, AT3G13880, AT3G13898, AT3G13950, AT3G14067, AT3G14430, AT3G14431, AT3G14580, AT3G14730,
AT3G14840, AT3G15040, AT3G15090, AT3G15548, AT3G15550, AT3G15604, AT3G15610, AT3G15720, AT3G15830, AT3G15860, AT3G15900, AT3G15930, AT3G16310, AT3G16750, AT3G16760, AT3G17070, AT3G17080, AT3G17130, AT3G17280, AT3G17430, AT3G17626, AT3G18120, AT3G18190, AT3G18210, AT3G18215,
AT3G18291, AT3G18295, AT3G18310, AT3G18360, AT3G18362, AT3G18450, AT3G19020, AT3G19184, AT3G19690, AT3G19810, AT3G19940, AT3G20170, AT3G20220, AT3G20800, AT3G20850, AT3G21300, AT3G21310, AT3G21338, AT3G21475, AT3G21480, AT3G21490, AT3G21680, AT3G21910, AT3G22072, AT3G22230,
AT3G22421, AT3G22430, AT3G22510, AT3G22920, AT3G23172, AT3G23245, AT3G23300, AT3G23320, AT3G23360, AT3G23370, AT3G23450, AT3G23460, AT3G23530, AT3G23600, AT3G23650, AT3G23750, AT3G23880, AT3G24000, AT3G24068, AT3G24070, AT3G24080, AT3G24200, AT3G24230, AT3G24460, AT3G24600,
AT3G24610, AT3G24750, AT3G24790, AT3G24840, AT3G24850, AT3G25030, AT3G25260, AT3G25480, AT3G25795, AT3G25810, AT3G25880, AT3G25910, AT3G26040, AT3G26050, AT3G26700, AT3G26730, AT3G26750, AT3G26920, AT3G26922, AT3G26930, AT3G26950, AT3G26990, AT3G27027, AT3G27040, AT3G27090,
AT3G27210, AT3G27340, AT3G27400, AT3G27410, AT3G27500, AT3G27540, AT3G27570, AT3G27770, AT3G27809, AT3G27870, AT3G27880, AT3G28216, AT3G28220, AT3G28310, AT3G28440, AT3G28540, AT3G28660, AT3G28720, AT3G28880, AT3G29036, AT3G29185, AT3G29431, AT3G29633, AT3G30320, AT3G30390,
AT3G31051, AT3G32036, AT3G32896, AT3G32905, AT3G42140, AT3G42148, AT3G42150, AT3G42725, AT3G42950, AT3G43430, AT3G43490, AT3G43520, AT3G43590, AT3G43722, AT3G43750, AT3G43829, AT3G44100, AT3G44190, AT3G44280, AT3G44450, AT3G44590, AT3G44700, AT3G44704, AT3G44718, AT3G44740,
AT3G44850, AT3G45040, AT3G45050, AT3G45080, AT3G45200, AT3G45220, AT3G45230, AT3G45242, AT3G45580, AT3G45638, AT3G45670, AT3G45680, AT3G45710, AT3G45800, AT3G45810, AT3G46280, AT3G46360, AT3G46370, AT3G46470, AT3G46610, AT3G46720, AT3G46990, AT3G47110, AT3G47836, AT3G47840,
AT3G48208, AT3G48210, AT3G48275, AT3G48344, AT3G48346, AT3G48410, AT3G48420, AT3G48515, AT3G48540, AT3G49050, AT3G49080, AT3G49100, AT3G49140, AT3G49610, AT3G49630, AT3G49640, AT3G49725, AT3G49770, AT3G49790, AT3G49820, AT3G49980, AT3G50030, AT3G50300, AT3G50350, AT3G50685,
AT3G50810, AT3G50840, AT3G50990, AT3G51120, AT3G51140, AT3G51210, AT3G51220, AT3G51230, AT3G51350, AT3G51440, AT3G51660, AT3G51930, AT3G52030, AT3G52060, AT3G52070, AT3G52110, AT3G52260, AT3G52285, AT3G52700, AT3G52980, AT3G53040, AT3G53190, AT3G53342, AT3G53490, AT3G53630,
AT3G53890, AT3G53980, AT3G54000, AT3G54470, AT3G54750, AT3G54880, AT3G54910, AT3G55240, AT3G55780, AT3G56510, AT3G56730, AT3G56750, AT3G57072, AT3G57340, AT3G57700, AT3G57710, AT3G57720, AT3G57730, AT3G57740, AT3G57840, AT3G57850, AT3G57890, AT3G57970, AT3G58250, AT3G58270,
AT3G58340, AT3G58440, AT3G58450, AT3G58830, AT3G59300, AT3G59470, AT3G59660, AT3G59670, AT3G59740, AT3G59923, AT3G60150, AT3G60238, AT3G60260, AT3G60320, AT3G60340, AT3G60450, AT3G60490, AT3G60560, AT3G60580, AT3G60700, AT3G60760, AT3G60770, AT3G60780, AT3G60800, AT3G60805,
AT3G60810, AT3G60897, AT3G61118, AT3G61260, AT3G61270, AT3G61320, AT3G61389, AT3G61390, AT3G61540, AT3G61700, AT3G61826, AT3G61827, AT3G61829, AT3G62000, AT3G62180, AT3G62190, AT3G62220, AT3G62350, AT3G62400, AT3G62710, AT3G63006, AT3G63320, AT3G63340, AT3G63400, AT3G63480,
AT4G00130, AT4G00350, AT4G00530, AT4G00560, AT4G00580, AT4G00590, AT4G00700, AT4G00905, AT4G00955, AT4G01230, AT4G01290, AT4G01810, AT4G01910, AT4G01915, AT4G01930, AT4G01935, AT4G02310, AT4G02655, AT4G02800, AT4G03200, AT4G03220, AT4G03260, AT4G03370, AT4G03380, AT4G03480,
AT4G03630, AT4G03635, AT4G03827, AT4G04200, AT4G04480, AT4G04630, AT4G04670, AT4G05030, AT4G05040, AT4G05080, AT4G05136, AT4G05220, AT4G05230, AT4G05240, AT4G05460, AT4G05590, AT4G05632, AT4G06676, AT4G06744, AT4G07380, AT4G07390, AT4G07868, AT4G08140, AT4G08210, AT4G08351,
AT4G08406, AT4G08410, AT4G08460, AT4G08510, AT4G08530, AT4G09040, AT4G09060, AT4G09150, AT4G09340, AT4G09649, AT4G09810, AT4G09880, AT4G10010, AT4G10050, AT4G10060, AT4G10210, AT4G10220, AT4G10270, AT4G10360, AT4G10507, AT4G10600, AT4G10603, AT4G10790, AT4G10955, AT4G11000,
AT4G11040, AT4G11100, AT4G11290, AT4G11670, AT4G11730, AT4G11860, AT4G11870, AT4G11910, AT4G12130, AT4G12545, AT4G12731, AT4G12735, AT4G12917, AT4G12980, AT4G13030, AT4G13130, AT4G13200, AT4G13210, AT4G13220, AT4G13360, AT4G13450, AT4G13490, AT4G13710, AT4G13790, AT4G13885,
AT4G13960, AT4G13992, AT4G14020, AT4G14100, AT4G14190, AT4G14200, AT4G14272, AT4G14360, AT4G14370, AT4G14530, AT4G14600, AT4G14650, AT4G14805, AT4G14810, AT4G14815, AT4G14920, AT4G15061, AT4G15120, AT4G15242, AT4G15270, AT4G15475, AT4G15545, AT4G15830, AT4G15840, AT4G16195,
AT4G16200, AT4G16470, AT4G16610, AT4G16630, AT4G16720, AT4G16765, AT4G16830, AT4G17100, AT4G17240, AT4G17245, AT4G17310, AT4G17718, AT4G17998, AT4G18250, AT4G18255, AT4G18335, AT4G18440, AT4G18950, AT4G18970, AT4G19250, AT4G19360, AT4G19370, AT4G19420, AT4G19550, AT4G19865,
AT4G19930, AT4G19970, AT4G19980, AT4G20040, AT4G20210, AT4G20250, AT4G20350, AT4G20790, AT4G21323, AT4G21630, AT4G21660, AT4G21770, AT4G21780, AT4G21910, AT4G21950, AT4G22120, AT4G22217, AT4G22235, AT4G22265, AT4G22290, AT4G22400, AT4G22440, AT4G22485, AT4G22530, AT4G22560,
AT4G22592, AT4G22635, AT4G22650, AT4G22753, AT4G22820, AT4G22940, AT4G23030, AT4G23120, AT4G23205, AT4G23390, AT4G23500, AT4G23580, AT4G23730, AT4G23760, AT4G23780, AT4G23820, AT4G23840, AT4G23870, AT4G23950, AT4G23960, AT4G24026, AT4G24160, AT4G24830, AT4G24970, AT4G24974,
AT4G25040, AT4G25390, AT4G25635, AT4G25730, AT4G25940, AT4G26310, AT4G26370, AT4G26375, AT4G26380, AT4G26542, AT4G26580, AT4G26582, AT4G26670, AT4G26790, AT4G26830, AT4G26880, AT4G27120, AT4G27395, AT4G27400, AT4G27595, AT4G27640, AT4G27790, AT4G27870, AT4G27875, AT4G27880,
AT4G27900, AT4G28020, AT4G28060, AT4G28068, AT4G28070, AT4G28260, AT4G28652, AT4G28740, AT4G28815, AT4G29030, AT4G29033, AT4G29035, AT4G29110, AT4G29260, AT4G29400, AT4G29620, AT4G29890, AT4G30150, AT4G30180, AT4G30240, AT4G30310, AT4G30470, AT4G30662, AT4G30900, AT4G30990,
AT4G31310, AT4G31570, AT4G31810, AT4G32020, AT4G32050, AT4G32950, AT4G33585, AT4G33870, AT4G34090, AT4G34140, AT4G34180, AT4G34400, AT4G34560, AT4G34630, AT4G34975, AT4G35025, AT4G35030, AT4G35120, AT4G35430, AT4G35510, AT4G35610, AT4G35720, AT4G35810, AT4G36050, AT4G36245,
AT4G36515, AT4G36520, AT4G36580, AT4G37022, AT4G37210, AT4G37445, AT4G37550, AT4G37710, AT4G37880, AT4G37900, AT4G38350, AT4G38380, AT4G38490, AT4G38670, AT4G38930, AT4G38980, AT4G39140, AT4G39380, AT4G39520, AT4G39672, AT4G39795, AT4G39810, AT4G39952, AT4G39970, AT4G40040,
AT4G40050, AT4G40085, AT5G01075, AT5G01130, AT5G01160, AT5G01210, AT5G01215, AT5G01365, AT5G01470, AT5G01590, AT5G01760, AT5G02021, AT5G02360, AT5G02370, AT5G02520, AT5G02615, AT5G02811, AT5G03030, AT5G03060, AT5G03100, AT5G03406, AT5G03500, AT5G03620, AT5G03660, AT5G03668,
AT5G03900, AT5G03920, AT5G03944, AT5G04060, AT5G04160, AT5G04170, AT5G04238, AT5G04690, AT5G04730, AT5G05180, AT5G05300, AT5G05310, AT5G05598, AT5G05800, AT5G05840, AT5G05965, AT5G05985, AT5G05990, AT5G06550, AT5G06570, AT5G06790, AT5G07030, AT5G07170, AT5G07322, AT5G07570,
AT5G07571, AT5G07710, AT5G07980, AT5G08060, AT5G08075, AT5G08180, AT5G08220, AT5G08390, AT5G08391, AT5G08450, AT5G08480, AT5G08600, AT5G08695, AT5G09280, AT5G09290, AT5G10150, AT5G10160, AT5G10560, AT5G10780, AT5G11020, AT5G11080, AT5G11090, AT5G11225, AT5G11550, AT5G11600,
AT5G11620, AT5G11680, AT5G11820, AT5G11830, AT5G11940, AT5G12043, AT5G12050, AT5G12070, AT5G12120, AT5G12350, AT5G12910, AT5G12950, AT5G13100, AT5G13181, AT5G13760, AT5G13890, AT5G13920, AT5G14130, AT5G14330, AT5G14440, AT5G14450, AT5G14470, AT5G14720, AT5G14730, AT5G14880,
AT5G15060, AT5G15070, AT5G15240, AT5G15254, AT5G15420, AT5G15430, AT5G15620, AT5G15815, AT5G15820, AT5G15870, AT5G15880, AT5G15940, AT5G16090, AT5G16100, AT5G16140, AT5G16220, AT5G16250, AT5G16360, AT5G16700, AT5G16730, AT5G16810, AT5G16960, AT5G16980, AT5G17350, AT5G17650,
AT5G17795, AT5G17847, AT5G17850, AT5G17900, AT5G18150, AT5G18360, AT5G18500, AT5G18550, AT5G18661, AT5G18760, AT5G19060, AT5G19210, AT5G19270, AT5G19290, AT5G19485, AT5G19580, AT5G19670, AT5G19930, AT5G19940, AT5G20310, AT5G20860, AT5G21950, AT5G22040, AT5G22050, AT5G22100,
AT5G22160, AT5G22180, AT5G22550, AT5G22608, AT5G22794, AT5G23027, AT5G23170, AT5G23370, AT5G23390, AT5G23535, AT5G23600, AT5G23900, AT5G23903, AT5G23930, AT5G24040, AT5G24180, AT5G24240, AT5G24250, AT5G24316, AT5G24340, AT5G24460, AT5G24580, AT5G24620, AT5G24879, AT5G24880,
AT5G24990, AT5G25020, AT5G25080, AT5G25230, AT5G25430, AT5G25820, AT5G25840, AT5G25860, AT5G26060, AT5G26070, AT5G26090, AT5G26100, AT5G26600, AT5G26610, AT5G26620, AT5G26630, AT5G26680, AT5G26690, AT5G26700, AT5G27290, AT5G27300, AT5G27430, AT5G27889, AT5G27890, AT5G27945,
AT5G27970, AT5G28040, AT5G28320, AT5G28500, AT5G28620, AT5G28910, AT5G32450, AT5G32613, AT5G33421, AT5G34780, AT5G34828, AT5G34829, AT5G35170, AT5G35370, AT5G35680, AT5G35688, AT5G35690, AT5G35695, AT5G35830, AT5G35930, AT5G35950, AT5G36002, AT5G36100, AT5G36160, AT5G36260,
AT5G36300, AT5G37050, AT5G37210, AT5G37280, AT5G37290, AT5G37310, AT5G37351, AT5G37460, AT5G37485, AT5G37490, AT5G37690, AT5G37840, AT5G37870, AT5G37920, AT5G38200, AT5G38300, AT5G38396, AT5G38610, AT5G38780, AT5G38910, AT5G39090, AT5G39200, AT5G39230, AT5G39410, AT5G39493,
AT5G39520, AT5G39730, AT5G39850, AT5G39910, AT5G40180, AT5G40190, AT5G40250, AT5G40270, AT5G40275, AT5G40405, AT5G40500, AT5G40630, AT5G40640, AT5G40790, AT5G40960, AT5G40970, AT5G41110, AT5G41500, AT5G41580, AT5G41612, AT5G41730, AT5G41740, AT5G41765, AT5G41770, AT5G41850,
AT5G41860, AT5G42053, AT5G42110, AT5G42330, AT5G42370, AT5G42510, AT5G42655, AT5G42660, AT5G42740, AT5G42765, AT5G42770, AT5G42840, AT5G43020, AT5G43190, AT5G43560, AT5G43695, AT5G43745, AT5G44090, AT5G44572, AT5G44574, AT5G44600, AT5G44820, AT5G44900, AT5G45290, AT5G45360,
AT5G45730, AT5G45760, AT5G45790, AT5G45973, AT5G46200, AT5G46310, AT5G46595, AT5G46874, AT5G46900, AT5G47090, AT5G47290, AT5G47300, AT5G47400, AT5G47440, AT5G48110, AT5G48220, AT5G48240, AT5G48335, AT5G48350, AT5G48360, AT5G48420, AT5G48460, AT5G48560, AT5G48655, AT5G48690,
AT5G49200, AT5G49210, AT5G49540, AT5G49600, AT5G49665, AT5G50335, AT5G50910, AT5G51080, AT5G51180, AT5G51420, AT5G51570, AT5G51580, AT5G51740, AT5G51830, AT5G51840, AT5G52150, AT5G52495, AT5G52500, AT5G52540, AT5G52550, AT5G52552, AT5G52580, AT5G52660, AT5G52670, AT5G52815,
AT5G52820, AT5G52965, AT5G52975, AT5G53100, AT5G53240, AT5G53270, AT5G53360, AT5G53620, AT5G53740, AT5G53742, AT5G53770, AT5G54010, AT5G54062, AT5G54067, AT5G54100, AT5G54130, AT5G54210, AT5G54215, AT5G54520, AT5G54530, AT5G54550, AT5G54569, AT5G54580, AT5G54585, AT5G54880,
AT5G55330, AT5G55565, AT5G55660, AT5G55680, AT5G55855, AT5G55980, AT5G56020, AT5G56070, AT5G56075, AT5G56120, AT5G56370, AT5G56410, AT5G56570, AT5G56770, AT5G57270, AT5G57290, AT5G57400, AT5G57700, AT5G57747, AT5G57750, AT5G57950, AT5G58000, AT5G58900, AT5G59210, AT5G59230,
AT5G59395, AT5G59400, AT5G59540, AT5G59600, AT5G59610, AT5G59760, AT5G60280, AT5G60310, AT5G60320, AT5G60335, AT5G60350, AT5G60548, AT5G60700, AT5G60805, AT5G60945, AT5G61040, AT5G61610, AT5G61680, AT5G61835, AT5G62210, AT5G62340, AT5G62865, AT5G62910, AT5G63020, AT5G63145,
AT5G63150, AT5G63170, AT5G63180, AT5G63270, AT5G63280, AT5G63410, AT5G63820, AT5G63940, AT5G64010, AT5G64090, AT5G64380, AT5G64401, AT5G64540, AT5G64541, AT5G64572, AT5G64600, AT5G64670, AT5G64780, AT5G64790, AT5G65166, AT5G65180, AT5G65300, AT5G65380, AT5G65400, AT5G65520,
AT5G65530, AT5G65533, AT5G65535, AT5G65540, AT5G65580, AT5G65760, AT5G65820, AT5G66010, AT5G66052, AT5G66080, AT5G66250, AT5G66562, AT5G66607, AT5G66650, AT5G66710, AT5G66790, AT5G66820, AT5G67220, AT5G67455, AT5G67460, AT5G67488, ATB BETA, ATCES1, ATCS, ATCSLB05,
ATE2, ATECP31, ATG8B, ATHXK4, ATKRS-1, ATL43, ATL5, ATL6, ATMPK13, ATN, ATOBGM, ATPQ, ATPXG2, ATS1, AtS40-3, ATSAC1B, ATSPO11-1, ATSTE14B, ATXR6, AZG1, AZI1, BAG5, BAG7, BASL, BASS2,
BAT1, BAT5, BBX26, BBX27, BEN1, BETA-OHASE 2, BFN1, BG5, BGAL11, BGAL14, BGLU17, BGLU31, BGLU32, BGLU41, BGLU45, bHLH11, BIR6, BMY2, BOB1, BOP2, BOR5, BPC6, BPS1, BR6OX2, BSK3,
BT1, BT2, BT4, BTI2, BTI3, BUBR1, BXL2, bZIP44, bZIP6, BZS1, CAB1, CAB3, CAC3, CAD9, CAF1b, CALS5, CAM3, CAND1, Cand6, Cand7, CASP5, CAT6, CB5-B, CBL1, CBL2,
CCB3, CCB4, CCoAOMT1, CDA1, CDC27a, cdc2cAt, CDC5, CDEF1, CDT1B, CEL5, CER9, CEST, CEV1, CGLD27, CHI, CHX19, CHX23, CHX4, CHX9, CIP8, CIPK13, CIPK18, CK1, CKI1, CLE27,
CLE5, CLE9, CLPB3, CLPB4, CLPP4, CLPR1, CLPS3, CLV1, CNGC7, CNGC9, CNX1, COAD, COBL6, COL4, COR15B, COX10, CP12-3, CPC, CPK18, CPK2, CPK27, CPK31, CPL1, CPL3, CPL5,
CPSF30, CRCK2, CRK23, CRK25, CRK3, CRK31, CRK32, CRK34, CRK37, CRK5, CRK6, CRK7, CRL1, CRLK1, CRN, CRR41, CRS1, CSK, CSTF64, CSY1, CUL4, CW7, CWINV5, CXE18, CXIP2,
CYC1BAT, CYCA2;3, CYCB1;4, CYCD1;1, CYN, CYP38, CYP5, CYP703A2, CYP705A5, CYP716A1, CYP71B6, CYP71B8, CYP721A1, CYP72A8, CYP77A9, CYP78A9, CYP79A3P, CYP79C2, CYP81K2, CYP93D1, CYP96A10, CYP96A12, CYP97B3, D-CDES, DAF1,
DAN1, DAR7, DAU2, DAZ1, DAZ2, DCI1, DCP5-L, DEAR3, DEG10, DEG5, DEG9, DEL3, DFD, DGK4, DGK7, DGL1, DHAR1, DHNAT1, DIM1A, DIM1B, DIR1, DMP7, DND1, DNMT2, DOF4.5,
DOT3, DRB2, DRP4C, DRP5A, DWA3, DYT1, EBP, ECHIA, ECT4, EDA4, EDL2, EDR2, EDS1, EGY1, EIF2 BETA, EIF3B-2, EIF4B2, EIF4E, eIF4E3, EIF4G, ELC, ELF6, ELF9, ELP1, EMB1290,
emb1644, EMB1873, EMB2024, EMB2279, EMB2369, emb2458, EMB2753, EMB2773, EMB2786, EMB3011, EMB3111, EMB3131, EMB3136, EMB3141, EMB3144, EMB976, ENODL14, EP1, ERA1, ERD2, ERD2B, ERD7, ERF1-3, ERF11, ERF12,
ERF13, ERF71, ERL1, ESP, ET2, ETC1, ETG1, ETO1, ETP1, EXO70H3, EXO70H6, EXP3, EXPA10, EXPA12, EXPA2, EXPA8, EXPA9, EXPB2, EXPB3, EXT-like, EXT10, EYA, F3H, FAF1, FAMT,
FAR7, FaTA, FBH1, FBP7, FIO1, FIP2, FIS1B, FKBP13, FLA14, FLA2, FLA20, FLP1, FLS3, FLS5, FRA1, FRO1, FRO4, FRS7, FRS9, FRU, FTSH6, ftsh7, FUS9, FUT12, FUT6,
FXG1, G4, GAD3, GAE2, GALS1, GAMMA CA1, GAMT2, GAS41, GASA5, GATA7, GATL7, GAUT14, GC5, GC6, GDH1, GDU2, GER1, GEX3, GGPS1, GGT1, GH9B14, GH9C3, GIS2, GL2, GLCAK,
GLE1, GLIP2, GLP10, GLR2.8, GLX1, GLX2-1, GLY1, GLYR1, GMII, GOA, GolS4, GOX3, GPAT2, GPAT3, GPAT4, GPAT7, GPT, GPX6, GR1, GRF12, GRF4, GRF7, GRH1, GRI, GRIK1,
GRIK2, GRL, GRP20, GRXC1, GSA1, GSL12, GSTF3, GSTL2, GSTL3, GSTU3, GSTU5, GSTU7, GSTU8, GT-1, GTE8, GTG2, GTR2, GUS3, GUT2, GXM3, GXMT1, HA3, HA4, HA5, HAG2,
HAM2, HB17, HCF164, HCS1, HD2C, HDA7, hemb2, HEME1, HEMG2, HEN4, HEXO2, HIPP25, HKL1, HMA3, HMG, HMGB5, HOL3, HPR3, HPT1, HSF3, HSFA9, HSK, HSL2, HSP70, HT1,
HTA6, HTH, HVA22G, HVA22J, IAA19, IAA8, ICK1, IDD4, IDH2, IDL1, IDN2, IGPD, IKU2, ILA, ILL1, ILL2, IMD3, IMPA-5, IMPA-8, ING1, INT3, INT4, IPK2a, IPT7, IPT9,
IQD13, IQD16, IQD3, IRE1-1, IREG3, IRX14-L, IRX15-L, IRX9, JAZ6, KAB1, KAPP, KAT1, KCO3, KCS13, KCS15, KCS18, KCS20, KEA3, KING1, KMS1, KRP2, KRP6, KT2/3, KUP10, KUP11,
LAC10, LAG1, LAP1, LARP1a, LARP1b, LCBK1, LCR10, LCR20, LDOX, LEA3, LEW3, LGT5, LHB1B1, LHB1B2, Lhca5, LHCB4.1, LHCB4.2, LHT2, LHY, LIP1, LLG1, LOJ, LPA2, LPA3, LPA66,
LPLAT1, LPPbeta, LpxD1, LpxK, LQY1, LRB1, LSH2, LSH7, LSM8, LTI65, LTP4, LTP6, LTPG1, LUP5, LYK5, LYM3, MAB1, MAC3B, MAF3, MAG2, MAN1, MAP1B, MAPKKK14, MAPKKK5, MBD02,
MBD5, MBP1, MCA1, MCA2, MCCA, MCM9, MDAR1, MDP40, MEB2, MED9, MEE12, MEE27, MEE65, MEE66, MEF22, MEF8S, MEF9, MES16, MFDX1, Mfl1, MGH3, MGP4, MGT2, MGT9, MIND,
MIOX1, MIOX2, MIOX5, MIPS1, MIPS3, MIR157c, MIR163, MIR166a, MIR171c, MIR390a, MIR393b, MIR406, MIR413, MIR416, MIR774a, MIR777, MIR823, MIR833a, MIR835, MIR842, MIR846, MIR859, MIR867, MLO14, MLO4,
MLP-300B, MLP328, MMD1, MMZ2, MOD1, MOT2, MPK11, MPK3, MRH1, MSH7, MSP2, MTHFR1, MUB4, MUS81, MYB110, MYB3, MYB36, MYB3R-3, MYB3R-5, MYB49, MYB52, MYB57, MYB60, MYB70, MYB73,
NAC032, NAC045, NAC069, NAC074, NAC2, NAK, NCED9, NCS1, NDB3, NDT2, NEK2, NEK5, NET2B, NF-YA6, NF-YB10, NF-YB3, NF-YC13, NF-YC8, NHL2, NHX3, NIG, NIMIN-2, NIP4;2, NIP5;1, NMNAT,
NOXY2, NRPA2, NRPB1, NRPB7, NRPB8A, NRPB9A, NSL1, NTL8, NUB, NUC-L1, NUDT21, NVL, NYE1, OFP15, OGG1, OMT1, OPT1, OPT6, OPT8, ORA47, ORC2, ORC4, ORC5, ORG4, ORP1A,
ORP1B, ORTHL, OSH1, OTP43, OTP80, P5CS1, PAB6, PAD1, PAD2, PAL1, PAO5, PAP12, PAP17, PAP2, PAP23, PAP24, PBD1, PCAP1, PCB2, PD1, PDE149, pde194, PDE337, PDF1.2, PDLP4,
PDLP7, PDV1, PEI1, PEPR1, PERK12, PERK4, PERK5, PERK7, PETE1, PEX11D, PEX11E, PEX14, PEX19-2, PFA-DSP1, PFA-DSP3, PFK3, PFK4, PG2, PGL5, PGM, PGR5, PGR5-LIKE A, PH1, PHI-1, Phox3,
PHT1;8, PHT4;1, PHT4;3, PHT4;5, PHYLLO, PIP1;5, PIP1A, PIPK10, PIPK11, PKS2, PLA2-GAMMA, PLC1, PLDBETA2, PLP4, PM-ANT, PME31, PMM, PMP22, PMT1, PMT2, PnsL3, POLA2, PP2-A12, PP2A-2, PPa5,
PPCK2, PPD1, PPD6, PPI2, PPK1, PPL1, PQL3, PRB1, PREP2, PRK5, PRMT10, PRMT4B, PROPEP6, PRORP2, PRP39-2, PRP4, PRP40A, PRP40B, PRR5, PRR9, PRS3, PRXCB, PRXIIF, PSBP-1, PSF2,
PSRP3/2, PTAC14, PTAC18, PTR5, PUB39, PUM16, PUP15, PUP16, PUP3, PUX4, PXY, PYE, PYL10, PYR4, PYRB, PyrD, QQT1, QUA3, RA-5, RAB18, RAB7B, RABC2A, RABH1e, RAC3, RAD50,
RALFL16, RALFL18, RALFL27, RALFL4, RALFL6, RALFL7, RbcX2, RBP1, RBP47B, RBP47C, RBP47C', RCE1, RCI2B, RD19, RDR2, RECQSIM, REP, REV3, RGF9, RGL1, RGP1, RHA3B, RHC1A, RHC2A, RHD3,
RHS17, RID2, RKD1, RKD2, RKF2, RKF3, RLM1, RLP13, RLP3, RLP4, RLP50, RLP54, RMA1, RMA3, RNEE/G, RNS1, ROC4, ROP1, ROPGEF1, ROPGEF13, ROPGEF6, ROS4, RPA, RPA32B, RPF1,
RPL21C, RPL9, RPS28, RR12, RR19, RSH3, RSL4, RTFL15, RTFL22, RTFL8, RUB3, RUS1, RUS4, RUS5, RXF26, S1P, SAB, SAHH2, SAM1, SAP10, SAUR22, SAUR23, SAUR36, SBH2, SCAMP4,
SCAR4, SCD1, SCL13, SCL30, SCL8, SCPL15, scpl29, scpl36, scpl39, SCPL49, SDG2, SDG29, SDG35, SDG4, SDH2-3, SDH5, SDN1, SEC10, SEN1, SEP2, SEP4, SERAT1;1, SERPIN1, SETH3, SFP1,
SHA, SHM1, SHOC1, SIP3, SIP4, SIS, SK12, SK13, SKIP, SKIP3, SKOR, sks8, SLAH2, SLAH4, SLD5, SLK1, SLO2, SLP2, SNL6, SNOR105, SNRK2.10, SNRK2.3, SOM, SON1, SOS1,
SOUL-1, SP1L1, SPD1, SPDS3, SPH1, SPIK, SPL, SPL11, SPL12, SPL2, SPS3F, SPT1, SQN, SQS1, SR34a, SRF4, SRO2, SS1, SSP4, STH, STV1, STZ, SUB, SUB1, SUC9,
SULTR3;1, SUMO1, SUVH1, SUVR4, SWEET1, SWEET11, SWI3C, SYCO ARATH, SYN2, SYN4, SYP111, SYP131, SYP132, TAAC, TAC1, TAF11, TAP38, TAP46, TBL2, TBL20, TBL24, TBL43, TBL45, TBL6, TBL7,
TED7, TET12, TET14, TET17, TET7, TET9, TFL1, TGA6, THI2.1, TIFY10B, TIFY8, TIL1, TIP5;1, TL29, TLP8, TMKL1, TMT1, TOC75-IV, Toc90, TOPII, TPK1, TPPG, TPPH, TPR4, TPR7,
TPX2, TRFL3, TRM11, TRM17, TRM24, TRM26, TRM34, TRP1, TRX-M4, TRX1, TRZ1, TSA1, TSL, TT2, TT4, TTG2, TTL, TTN5, TUA4, TUB2, TUB8, TWD1, TY1, TYRDC, U2.3,
UBC22, UBC25, UBC36, UBC5, UBC7, UBP18, UBP19, UBP23, UBP24, UBP25, UBQ10, UBQ9, UF3GT, UGD1, UGD2, UGE3, UGE5, UGP3, UGT71C4, UGT73B1, UGT73B2, UGT84B1, UMAMIT1, UMAMIT14, UMAMIT21,
UMAMIT29, UMAMIT40, UMAMIT45, UMAMIT8, UND, UNE7, UVI4-LIKE, UVR3, VAMP713, VAMP714, VAMP721, VAMP726, VFB1, VGDH2, VHA-A1, VIK, VIM1, VPS24.2, VPS25, VPS34, VPS35A, VPS46.1, WAK3, WAT1, WEB1,
WIT1, WNK10, WOX12, WOX13, WRKY2, WRKY25, WRKY36, WRKY62, WRKY7, WRKY75, WVD2, XBAT34, XCT, XDH1, XIA, XIH, XRN4, XT1, XTH18, XTR6, XXT5, XYP1, YAB3, YCF37, YSL5,
YSL6, YY1, ZAC, ZF1, ZFHD1, ZFP7, ZIP6, ZPR1, ZTL

Regulon: MYB65 binding targets
Family: MYB
Product: myb domain protein 65
GEO sample: GSM1925467
